microRNA set: CCCUCCC
Species: Rattus norvegicus
Database: miEAA, miRBase Seed family mature

microRNAs (1):
- rno-miR-3541
